Blueberry scorch virus: curated Gene Ontology annotations
Source: UniProt-GOA
Evidence codes: IDA direct assay

cysteine-type peptidase activity (molecular function, GO:0008234)
- ORF1 (RNA replication polyprotein): enables, IDA PMID:7871721
